rRNA transport
Canis lupus familiaris, Gene Ontology annotations

The directed movement of rRNA, ribosomal ribonucleic acid, into, out of or within a cell, or between cells, by means of some agent such as a transporter or pore.

Identifier: GO:0051029
Parent terms: is a RNA transport
Child terms with annotated genes: rRNA import into mitochondrion (3)
Aspect: biological process
Evidence codes: IEA electronic annotation

Genes annotated directly (1):
- TST (thiosulfate sulfurtransferase): involved in, IEA

Further genes annotated to more specific terms (2):
- PNPT1 (polyribonucleotide nucleotidyltransferase 1)
- MRPL18 (mitochondrial ribosomal protein L18)
